Kinase: STK17A (serine/threonine kinase 17a)
Species: Homo sapiens
Database: KEA3, PhosphoNetworks.rawKSI library
Content: substrates found on protein microarrays (PhosphoNetworks)

Substrates (197):
PRDX1, HNRNPK, UHMK1, CHAF1B, ERF, SP100, SPAG7, SSX2, TRIM29, XPO1, LZTFL1, SSX4, CSRP1, MRPL10, ZNF428, PCBD1, HAGH, MED15, LAS1L, NUCLEOLIN, MYL9, SRRM3, POLR1C, RNF114, EXOSC3,
ASPSCR1, DDX39A, BCL3, MYRF, DENR, IRF3, ZNF248, UBE2I, MEX3C, RABL3, MBNL3, UBXN1, EIF4A3, KHDRBS2, TIA1, NCBP2, TRMO, ELL3, RAD23B, MAPK7, RNF141, RAB18, ZNF160, HPCAL1, LRRFIP1,
CSDE1, CNOT10, RCHY1, PSMA6, SMPX, ACAP2, MLX, TRIP10, RPA4, POLD4, NCOA4, UBE2K, UBE2V2, CAMK1D, PRKAR1A, ZC3H7A, KHDRBS1, STON1, ARIH2, POU6F1, ECI2, R3HDM2, C19orf25, GPBP1L1, POLR3K,
ZDHHC5, TK1, ABI2, ZNF765, CCNQ, RAP1A, CSDC2, ERCC6L, TRIP6, HIRIP3, PDCD5, SLC4A1AP, DUT, RPA2, MDM2, UTP18, FBP1, MAPK12, GPBP1, MLF2, C22orf31, PSPC1, ZBTB4, PHF7, HHAT,
XRCC4, XPA, UPK3A, PPP1R13L, CBL, UBE2C, PDS5A, MTA1, FAM110D, FIP1L1, BZW1, SUMO4, KHDC4, TWIST1, KCNIP4, SMARCC2, TDP2, RNASEH2C, ZCCHC14, NUP35, SRSF2, EIF4B, WDR45B, ZNF784, PRPF8,
PIR, RAN, RUVBL2, ASCC1, TPI1, EIF2AK2, CSRP3, ASAP2, EIF4H, SAFB2, ETF1, DNMT3A, MCM7, FKBP1A, LINC00471, KLHL29, KDM5D, ZBTB34, CDK2AP1, ZMYM3, ENO1, TCEAL6, MAPKAPK3, RUVBL1, UBE2A,
POLR2J2, TBC1D22A, YWHAH, PPIE, MITF, NEUROD4, PARK7, EIF4A2, PAXBP1, GRHPR, ZFP36, ZHX1, THUMPD1, PPP1R8, GATA3, EBF4, ZNF345, VAMP3, NRIP3, PCBP2, DUS3L, SSX3, NELFA, SPEG, SNUPN,
TSC22D4, DAZAP1, XRCC1, ARID3A, MEOX1, HNRNPH3, ID4, LZTS3, SRXN1, KCNIP1, NIPBL, KHNYN, IRF5, CTTN, MAGEB6, HMGN1, RBM17, MDM4, EIF1AD, CHGB, ZNF414, CAMKK1
